Gene set: activation of protein kinase activity (GO:0032147)
Species: Saccharomyces cerevisiae
Database: YeastEnrichr library GO Biological Process 2018
Set type: genes annotated to a Gene Ontology biological process

Genes (19):
ATG13, ATG17, BCK1, CAF120, CDC15, CLA4, KIC1, MKK1, MKK2, PBS2, SKG3, SKM1, SPS1, SSK1, SSK2, SSK22, STE11, STE20, STE7
